Highly expressed in Smooth muscle cell
Rattus norvegicus, miEAA, Cellular miRNAome Highly expressed mature

microRNAs (10):
rno-let-7c-5p, rno-miR-143-3p, rno-let-7f-5p, rno-miR-100-5p, rno-miR-22-3p, rno-miR-151-3p, rno-miR-21-5p, rno-miR-10a-5p, rno-miR-27a-3p, rno-let-7i-5p
